positive regulation of regulation of ascospore wall (1->3)-beta-D-glucan biosynthetic process
Candida parapsilosis CDC317, Gene Ontology annotations

Any process that activates or increases the frequency, rate or extent of ascospore wall (1->3)-beta-D-glucan biosynthetic process.

Identifier: GO:0140748
Parent terms: is a regulation of ascospore wall (1->3)-beta-D-glucan biosynthetic process; is a positive regulation of (1->3)-beta-D-glucan biosynthetic process; is a positive regulation of cell cycle process; is a positive regulation of reproductive process
Regulates: positively regulates ascospore wall (1->3)-beta-D-glucan biosynthetic process
Aspect: biological process
Evidence codes: IEA electronic annotation

Genes annotated directly (2):
- RHO1 (Rho family GTPase): acts upstream of or within, IEA
- ROM2 (Rho family guanine nucleotide exchange factor): acts upstream of or within, IEA
